microRNA set: RP23-393I12.2
Species: Mus musculus
Database: miEAA, NPInter mature

microRNAs (6):
mmu-miR-292a-5p, mmu-miR-495-3p, mmu-miR-335-5p, mmu-miR-293-5p, mmu-miR-1192, mmu-miR-290a-5p
